retrograde transport, endosome to Golgi (GO:0042147)
Caenorhabditis elegans, WormEnrichr library GO Biological Process AutoRIF Predicted zscore

Set type: genes predicted for the term from their co-expression with genes already linked to it

Genes (200):
vacl-14, lat-1, puf-5, Y41D4B.4, F45F2.10, Y39A1A.22, vab-1, pipp-4P, nhl-2, rbc-2, egg-3, larp-5, ama-1, ppm-1.A, sqv-5, gtbp-1, mex-5, inpp-4B, lst-6, rml-1, reps-1, dagl-2, npp-14, tcc-1, puf-3,
cgh-1, cdc-48.1, par-3, sec-31, cpg-1, C01F1.6, snf-6, bris-1, rle-1, kin-4, acs-19, tbc-20, maco-1, sel-5, F41H10.3, nprt-1, gld-1, plx-1, cnt-1, arp-1, rpn-1, F26F2.7, ima-2, gap-3, hpo-11,
egg-6, imph-1, unc-116, K12D12.5, Y59C2A.2, tftc-1, R05H10.3, slmp-1, hrde-1, hrpu-1, dab-1, psme-4, tsg-101, rde-12, pygl-1, let-711, ztf-20, ced-3, cogc-1, M03C11.3, dpf-5, pad-1, cdap-2, cul-3, gla-3,
Y71G12B.13, pup-2, acl-8, ubc-15, lst-4, lin-41, slc-30A9, vbh-1, dock-11, cbd-1, gfat-1, Y56A3A.16, pifk-1A, Y59A8B.21, tsct-2, F33E11.3, luc-7L3, gldi-2, scav-2, bath-40, acs-13, gld-4, mask-1, set-17, unc-71,
T04A8.7, C10G11.6, mrp-7, hum-1, clh-5, C15H9.4, Y48G1C.8, hpo-27, zyg-9, lin-36, ZK688.5, dhhc-8, gck-4, ikke-1, tat-5, Y55B1AR.2, atx-2, uba-1, sqv-6, M106.2, pod-1, Y92H12BR.3, D1044.6, npp-12, xpd-1,
npp-7, tmem-131, unc-40, algn-9, ubxn-3, hmp-2, efr-3, Y51F10.3, pis-1, mex-1, top-3B, dhhc-7, T21B10.3, gex-3, chin-1, dip-2, ptpn-22, agef-1, max-2, vps-15, rme-2, F56C9.10, M01B12.4, Y41E3.7, cmtr-1,
skn-1, cyld-1, usp-4, par-4, odr-8, F55A11.7, fzr-1, cand-1, copb-1, puf-11, pqn-87, mrck-1, egg-1, attf-3, rskn-1, cept-2, hecd-1, sec-16A.1, larp-1, ptc-1, ssl-1, unc-60, chc-1, zyg-8, acly-2,
cip-2A, Y53F4B.18, nos-3, vps-50, Y92H12BM.1, cnk-1, hex-3, F44E7.4, taf-6.2, ntl-3, mrp-4, rabx-5, Y57A10A.31, B0511.12, Y65A5A.2, pqn-20, zfr-1, kars-1, npp-9, ilcr-2, mtm-10, Y50D7A.8, M04F3.5, ego-2, T19B4.5
